MP0001983 abnormal olfactory system
Mus musculus, Enrichr library MGI Mammalian Phenotype Level 3

Set type: genes associated with a phenotype

Genes (33):
Bbs2, Cyp2g1, Rora, Ptprs, Pde1c, Iva1, Nlgn3, Magel2, Mkks, Cnga4, Ncam2, Apoe, Id2, Pten, Fyn, Bbs1, Gjb4, Cnga3, Nav2, Gabrr1, Acsm4, Gnal, Ubr3, Fzd2, Omp,
Pebp1, Bbs4, Adcy3, Gucy2d, Cnga2, B3gnt2, Grk3, Or8a1b
